Organism: Homo sapiens
Source: miEAA, miRWalk GO mature

microRNAs (10):
hsa-miR-365a-5p hsa-miR-484 hsa-miR-122-5p hsa-miR-335-5p hsa-miR-615-3p hsa-miR-7-5p hsa-let-7b-5p hsa-miR-18a-3p hsa-miR-98-5p hsa-miR-320a-3p

microRNA set: GO0045134 uridine diphosphatase activity
